Relations of Homo sapiens WNT7A in curated interaction databases, through Pathway Commons

WNT7A interacts with AFM (IntAct) [PMID 26902720]; BORA (BioGRID) [PMID 33961781]; CALR (IntAct/BioGRID) [PMID 28514442, 33961781]; CANX (IntAct/BioGRID) [PMID 28514442]; CASP6 (IntAct) [PMID 32814053]; COL6A1 (IntAct/BioGRID) [PMID 28514442, 33961781]; CRELD2 (IntAct/BioGRID) [PMID 28514442, 33961781]; DKK3 (BioGRID) [PMID 33961781]; DNAJC3 (BioGRID) [PMID 33961781]; FBLN1 (IntAct/BioGRID) [PMID 28514442, 33961781]; FBN2 (BioGRID) [PMID 33961781]; FBXO2 (BioGRID) [PMID 33961781]; FGFR3 (IntAct) [PMID 32814053]; FSTL1 (IntAct/BioGRID) [PMID 28514442]; FUT11 (IntAct/BioGRID) [PMID 28514442, 33961781]; FZD5 (HPRD) [PMID 12857724, 18230341, 18567805]; FZD9 (HPRD) [PMID 15705594]; GSN (IntAct) [PMID 32814053]; HSPA5 (IntAct/BioGRID) [PMID 28514442, 33961781]; KREMEN2 (BioGRID) [PMID 33961781]; LAMP2 (IntAct) [PMID 32814053]; LDLR (IntAct/BioGRID) [PMID 28514442, 33961781]; LOXL2 (IntAct/BioGRID) [PMID 28514442, 33961781]; MAPK9 (IntAct/BioGRID) [PMID 28514442, 33961781]; MGRN1 (BioGRID) [PMID 33961781].
WNT7A interacts with NOTUM (IntAct/DIP) [PMID 25731175]; NPTX1 (IntAct/BioGRID) [PMID 28514442, 33961781]; OS9 (BioGRID) [PMID 33961781]; PASK (IntAct/BioGRID) [PMID 28514442, 33961781]; PIK3AP1 (IntAct/BioGRID) [PMID 28514442, 33961781]; PPP2CA (IntAct/BioGRID) [PMID 28514442, 33961781]; PPP2R2D (IntAct/BioGRID) [PMID 28514442, 33961781]; RSPRY1 (IntAct/BioGRID) [PMID 28514442, 33961781]; SDF2L1 (IntAct/BioGRID) [PMID 28514442, 33961781]; STRN4 (IntAct/HPRD) [PMID 16169070]; TUBA1A (IntAct/BioGRID) [PMID 28514442]; TUBA4A (IntAct/BioGRID) [PMID 28514442, 33961781]; TUBB (BioGRID) [PMID 33961781]; TUBB1 (IntAct/BioGRID) [PMID 28514442, 33961781]; TUBB3 (IntAct/BioGRID) [PMID 28514442, 33961781]; TUBB4B (BioGRID) [PMID 33961781]; TUBB8 (IntAct/BioGRID) [PMID 28514442, 33961781]; UBQLN1 (IntAct) [PMID 32814053]; WIF1 (IntAct) [PMID 19755491, 22986341, 26342861]; WLS (IntAct/BioGRID) [PMID 22784633, 28514442, 33961781]; WNT16 (BioGRID) [PMID 33961781]; WNT5A (IntAct/BioGRID) [PMID 28514442, 33961781]; WNT7B (IntAct/BioGRID) [PMID 28514442, 33961781].